Organism: Gallus gallus
Source: Gene Ontology annotations
Aspect: biological process
Evidence codes: IBA biological aspect of ancestor; IEA electronic annotation

Genes annotated directly (2):
- SLC6A14 (solute carrier family 6 member 14): involved in, IBA
- SLC6A6 (solute carrier family 6 member 6): involved in, IEA

GO term: beta-alanine transport
The directed movement of beta-alanine, 3-aminopropanoic acid, into, out of or within a cell, or between cells, by means of some agent such as a transporter or pore.
Identifier: GO:0001762
Parent terms: is a neutral amino acid transport; is a carboxylic acid transport; is a nitrogen compound transport
